Organism: Danio rerio
Source: ZFIN single-gene phenotypes, by affected structure or process
Aspect: zebrafish anatomy

Genes whose perturbation gives this phenotype (29):
- alx3 (ALX homeobox 3): (absence of anatomical entity) alx3<dco3003/dco3003> (AB) ZDB-PUB-231209-3; (decreased area) alx3<dco3003/dco3003> ZDB-PUB-210321-4; (decreased area) alx3<dco3004/dco3004> ZDB-PUB-210321-4
- chd7 (chromodomain helicase DNA binding protein 7): (bone mineralization decreased process quality) chd7<iaf17/iaf17> ZDB-PUB-240314-5
- clcn7 (Cl-/H+ antiporter 7): (absent) AB + MO1-clcn7 ZDB-PUB-190315-5
- cyp26b1 (cytochrome P450 family 26 subfamily B member 1): (decreased width) cyp26b1<b1024/b1024> ZDB-PUB-171212-10
- duk: (bent) duk<tft102/tft102> (AB) ZDB-PUB-110119-23
- fgf10a (fibroblast growth factor 10a): (decreased length) AB + MO3-fgf10a ZDB-PUB-111027-51; (shape) AB + MO3-fgf10a ZDB-PUB-111027-51
- fgf20a (fibroblast growth factor 20a): (malformed) fgf20a<zp3/zp3> (AB) ZDB-PUB-140102-8
- fgf8a (fibroblast growth factor 8a): (bone mineralization decreased occurrence) fgf8a<ti282a/ti282a> ZDB-PUB-190902-20; (bone mineralization decreased occurrence) fgf8a<ti282a/+> ZDB-PUB-190902-20
- fosab (Fos proto-oncogene, AP-1 transcription factor subunit b): (ossification process quality) WT + CRISPR1-fosab + CRISPR2-fosab ZDB-PUB-230904-62; (ossification process quality) WT + MO2-fosab ZDB-PUB-230904-62
- gnptab (N-acetylglucosamine-1-phosphate transferase subunits alpha and beta): (decreased amount) WT + MO1-gnptab ZDB-PUB-150926-4
- hes4 (hes family bHLH transcription factor 4): (composition) her9<co66/co66> ZDB-PUB-221230-3; (bone mineralization decreased process quality) her9<co66/co66> ZDB-PUB-221230-3
- lrp5 (low density lipoprotein receptor-related protein 5): (malformed) lrp5<biu102/biu102> (AB) ZDB-PUB-220921-10; (decreased length) lrp5<biu102/biu102> (AB) ZDB-PUB-220921-10
- nomo (nodal modulator): (spatial pattern) nomo<zf3106/zf3106> ZDB-PUB-181213-5
- nucleolin (nucleolin multifunctional protein): (increased distribution) ncl<hi2078Tg/hi2078Tg> (AB/TU) ZDB-PUB-220629-7
- ostn (osteocrin): (decreased length) ostn<ncv105/ncv105> ZDB-PUB-161221-8
- panx3 (pannexin 3): (decreased distribution) WT + MO1-panx3 + MO4-tp53 ZDB-PUB-150718-4; (intramembranous ossification decreased process quality) WT + MO1-panx3 + MO4-tp53 ZDB-PUB-150718-4
- pax9 (paired box 9): (shape) AB + MO1-pax9 ZDB-PUB-111027-51
- polr1c (RNA polymerase I and III subunit C): (ossified) polr1c<hi1124Tg/hi1124Tg> ZDB-PUB-160725-1
- polr1d (RNA polymerase I and III subunit D): (ossified) polr1d<hi2393Tg/hi2393Tg> ZDB-PUB-160725-1
- prdm16 (PR domain containing 16): (bone mineralization decreased occurrence) prdm16<co1006/co1006> ZDB-PUB-200212-13; (decreased length) prdm16<co1006/co1006> ZDB-PUB-200212-13
- rnf2 (ring finger protein 2): (poorly ossified) rnf2<ibl31/ibl31> ZDB-PUB-130927-13; (poorly ossified) rnf2<ibl30/ibl30> ZDB-PUB-130927-13
- rspo3 (R-spondin 3): (decreased volume) rspo3<zf3495/zf3495> ZDB-PUB-210314-3; (increased angle to frontal bone) rspo3<zf3495/zf3495> ZDB-PUB-210314-3
- shoc2 (SHOC2 leucine rich repeat scaffold protein): (ossification decreased occurrence) shoc2<uky101/uky101> ZDB-PUB-181018-7
- sox9b (SRY-box transcription factor 9b): (decreased size) WT + MO2-sox9b + MO3-sox9b ZDB-PUB-050209-1
- sp7 (Sp7 transcription factor): (bent) sp7<hu2790/hu2790> ZDB-PUB-160320-10; (deformed) sp7<hu2790/hu2790> ZDB-PUB-160320-10; (increased angle to frontal bone) sp7<hu2790/hu2790> ZDB-PUB-160320-10
- tgfb2 (transforming growth factor, beta 2): (shape) AB + MO1-tgfb2 ZDB-PUB-111027-51; (decreased length) AB + MO1-tgfb2 ZDB-PUB-111027-51
- tgfb3 (transforming growth factor, beta 3): (ossified) SING + MO1-tgfb3 + MO2-tgfb3 ZDB-PUB-100427-5
- trpm7 (transient receptor potential cation channel, subfamily M, member 7): (composition) trpm7<j124e1/j124e1> ZDB-PUB-050413-15
- uxs1 (UDP-glucuronate decarboxylase 1): (decreased size) uxs1<w60/w60> ZDB-PUB-100317-28

Phenotype: parasphenoid
Long, unpaired median dermal bone that runs almost the entire length of the cranium. Contacts the prevomer anteriorly, and the prootic and basioccipital posteriorly. Anteriorly the parasphenoid is a long, thin bone that widens abruptly at the point of contact with the prootic.
Identifier: ZFA:0000561
Parent terms: is a dermal bone; part of sphenoid region; part of olfactory region; part of dermatocranium; part of orbital region; part of neurocranium; part of palate
